Organism: Homo sapiens
Source: Harmonizome dataset GO Molecular Function Annotations 2025
Set type: molecular function
Association: gene-molecular function associations from curated gene annotations
Measurement: association by literature curation

Genes (14):
- FRS2 (fibroblast growth factor receptor substrate 2)
- SH2B1 (SH2B adaptor protein 1)
- SHC1 (SHC adaptor protein 1)
- FRS3 (fibroblast growth factor receptor substrate 3)
- PIK3R1 (phosphoinositide-3-kinase regulatory subunit 1)
- SH2B2 (SH2B adaptor protein 2)
- STAP1 (signal transducing adaptor family member 1)
- TRAT1 (T cell receptor associated transmembrane adaptor 1)
- TRADD (TNFRSF1A associated via death domain)
- BLNK (B cell linker)
- SH2B3 (SH2B adaptor protein 3)
- GAB2 (GRB2 associated binding protein 2)
- GAB4 (GRB2 associated binding protein family member 4)
- IRS1 (insulin receptor substrate 1)

Gene set: transmembrane receptor protein tyrosine kinase adaptor activity
The binding activity of a molecule that brings together a transmembrane receptor protein tyrosine kinase and one or more other molecules, permitting them to function in a coordinated way. (Gene Ontology, GO_0005068)
Link: http://amigo.geneontology.org/amigo/term/GO:0005068
